Organism: Candida albicans SC5314
Source: Gene Ontology annotations
Aspect: molecular function
Evidence codes: IBA biological aspect of ancestor

Genes annotated directly (1):
- CAALFM_C502820CA: enables, IBA

GO term: methylthioribulose 1-phosphate dehydratase activity
Catalysis of the reaction: S-methyl-5-thio-D-ribulose 1-phosphate = 5-(methylthio)-2,3-dioxopentyl phosphate + H2O.
Identifier: GO:0046570
Synonyms: 5-methylthioribulose-1-phosphate 4-dehydratase activity; methylthioribulose-1-phosphate dehydratase activity; S-methyl-5-thio-D-ribulose-1-phosphate hydro-lyase activity; S-methyl-5-thio-D-ribulose-1-phosphate hydro-lyase[5-(methylthio)-2,3-dioxopentyl-phosphate-forming]
Parent terms: is a hydro-lyase activity
